Bounding Membrane of Organelle (GO:0098588)
Homo sapiens, Enrichr library GO Cellular Component 2026

Set type: genes annotated to a Gene Ontology cellular component
Resource: http://www.geneontology.org/

Genes (962):
HSD3B1, ARL13B, ERGIC1, TMED9, DRD1, B4GALT5, SLC35C1, EEF1AKMT4-ECE2, ICA1, HS3ST6, SSPN, TPST1, NOTCH2, CSGALNACT1, CHPF, AP3D1, ANTXR1, OSBP, RHOG, ORMDL3, SPPL2C, SVIP, ADGRE3, CD209, ADRB2,
SNAP29, TOM1, GRIA3, PGAP3, CHST11, SLC35A3, RFFL, C6orf89, RAB8A, HLA-B, FUT1, ZDHHC12, SGMS2, B4GALT7, USO1, SLC35D3, PIP5K1C, NMNAT2, APPL2, GALNT8, ACER2, EHD2, ARCN1, SIRPB1, PXYLP1,
RAB6A, CHST13, BBIP1, GORASP2, VAMP8, CSNK1D, SLC18A1, COMMD5, SORL1, RHOA, GALNT4, FUT3, LMAN2, UGCG, GALNT9, TNFRSF1A, RAB5B, LRP1, ITPR2, SGCA, STIM1, CHST15, SCAP, HLA-C, RIC1,
TPTE2, COG7, YKT6, SGCB, SLC30A4, MARCHF2, GPHRA, RHOQ, GALNT10, CSPG5, CHST9, GALNT5, RTN1, VPS26C, RNF144A, HVCN1, ST3GAL1, ZDHHC15, SEC22B, SLC9A8, LARGE2, MAN1C1, SLC35A1, ST8SIA4, APH1A,
GNAI3, SLC18A2, RAB33B, ENTPD7, CYTH3, ATP6V0A1, MGAT4A, PROS1, FIG4, COLEC12, GNPTAB, GALNT3, LAMTOR2, MGAT5, TMED10, ATP6V0A2, RYR1, GOLPH3L, GCNT1, WDR83, SIGLEC9, CASQ1, OPTN, PGAP4, HRAS,
ST8SIA3, SHANK2, CHMP6, ARHGAP26, RNF121, TMEM179B, ARFIP1, SCG3, ATP6V1F, TCTN3, TRAPPC3, PSEN1, TRIP11, RAB6B, FFAR4, GOSR2, B4GALT1, ACAP1, GFY, DSEL, PECAM1, B3GALT2, APOO, HLA-DRA, COPB1,
VPS37B, CADM4, WNT3A, ZDHHC19, TCTN2, CTSD, TRAF6, PLPP3, SLC30A8, HLA-DRB5, ST3GAL5, VAMP2, RAB33A, TPCN1, PDGFB, RAB15, TYRO3, SYS1, AP1M1, ST6GAL1, RHOD, CABP1, ERGIC3, SLC48A1, SLC35E3,
VPS41, HPD, FCGR2A, MVB12B, DCTN1, STX17, ATP6V0C, UBC, TEPSIN, ATF6, PDGFA, YIF1B, VPS37D, SNX5, GBA2, TMBIM1, ADGRE5, CLN3, B3GALT1, RAB2B, PLA2G4A, ZDHHC21, SREBF2, CACNG2, FUT6,
TCIRG1, VPS33B, SLC35D4, PSENEN, TLR9, LDLR, MBTPS1, MRLN, TVP23A, IER3IP1, HLA-DQA2, SLC30A2, F8, UNC93B1, SERPINB10, GBF1, GALNT6, ATP6AP2, TAP1, OAS2, CLDN1, ATP6V0E1, DENND10, GOLGB1, B4GALNT1,
DHRS7C, CHST10, TMEM184A, MMD2, RIPK1, FAM20C, LALBA, SLC36A3, MYMK, NDST2, CNGB1, SLC18B1, NOSIP, HLA-DQB2, ABHD17C, TMEM151A, UST, RHOU, MDM2, COPZ2, KDELR2, CCDC22, VPS16, IQGAP2, WDR91,
ST8SIA1, SLC15A3, STX16, MME, ERBB2, DMPK, ACE2, NLRP3, SNX2, ATP6V0D1, FUT7, VPS37A, ATG9A, AP1M2, CD9, RAB24, MYMX, B4GALT2, DSE, RBSN, KDELR3, NOS3, CORO1C, CHST8, VPS29,
TM6SF2, STEAP2, SAMD8, COMMD10, RNASEK, GBP2, ARRB2, TMED3, KLHL41, COG4, ADAM17, TMEM17, ACER3, CCDC93, SACM1L, SCNN1A, CHST6, IRGM, FOLR1, GJA1, HLA-F, ALDH7A1, ABO, PLEKHF1, AP2B1,
UBA52, EXTL3, VAPA, ATP7B, TMED7, HS3ST3A1, WNT4, FKBP1C, BLZF1, FUT9, APOB, CLEC4C, GPR161, VPS28, RAB1B, FAIM2, RYR3, PI4KA, ITGAX, ZDHHC2, B3GNT9, ATP6V0A4, COPG1, BBS2, ZDHHC8,
RAB10, VAC14, CD93, SGCD, VPS39, SLC2A1, PKD1, ATP6V0B, CR1, ARL13A, B4GAT1, SLC35A2, SLC35A4, WDR24, HS3ST2, UVRAG, SLC9D1, SLC35A5, GOPC, STX5, SLC35H1, SLC11A1, FKTN, HACE1, MSR1,
REP15, VPS4B, TMEM165, CXCR2, SGCE, ATP2C2, TMED2, FUT8, ENTPD4, AZIN2, B3GNT7, TEX261, EFCAB7, COMMD8, ST8SIA5, TBC1D5, CHST5, B3GNT2, CACNG8, CHST12, FUT5, HAVCR1, RHOB, GABARAPL2, NRAS,
AQP2, GLG1, MACO1, SLC36A1, MGAT1, WNT6, COL7A1, GPR45, VPS13C, IRAK4, MTMR4, RXYLT1, TPCN2, CHPT1, COPE, TMEM109, ATF6B, TICAM1, CHSY1, LY96, FKRP, B3GNT4, ATG9B, BACE1, CD74,
STAB2, SLC9A7, PLEKHA8, VPS26A, RNF183, MANEA, ANKFY1, ATP2A2, AP2A1, STING1, GOLGA5, ATP6V1E1, EHD1, TMEM115, TLR2, HLA-DRB4, VAMP7, VPS13A, B3GALT4, MYD88, HLA-G, CHST4, INSR, VMA12, CNIH2,
B3GAT2, SLC2A3, ABCG4, TMEM231, TMEM38A, CD177, PCSK7, WNT7B, CHST1, FURIN, SGCZ, B3GNT5, HS6ST1, ATP6V1H, SLC30A5, ATP2C1, DIAPH1, CNGA2, ZDHHC7, RAB41, CHMP1B, GBP5, RHO, HSD3B2, TGFA,
FAM20B, B3GALT5, VPS18, RPS27A, SLC35E2B, TRAF3, QSOX2, TRAF3IP3, ITPR1, COMMD7, GPR108, KRAS, CXCR1, ATP6V1E2, SLC35D1, ECE1, ATAD3B, HLA-E, HLA-DQB1, ST6GALNAC4, VAMP4, CHP1, ARF4, YIF1A, TMEM38B,
FKBP1B, TLR3, GALNT12, TLR8, TRIM23, B4GALNT2, ST6GAL2, HS3ST3B1, SERPINB6, RAB7A, WIPI1, SLC35E1, BBS7, DRD5, EXT1, ABHD17B, ABCB6, MYO1B, SCFD1, NPRL2, ICA1L, BBS1, MAN2A2, COG6, LFNG,
COG5, HFE, ASAP1, COPA, PTPRC, NCAM1, VPS33A, EHD3, GORASP1, NAT8, SREBF1, SELL, RAB8B, NAA60, COG8, CDH1, SNF8, ST6GALNAC3, DOP1B, CALR, HLA-DRB3, LGALS3, CAMK2A, A4GALT, CAMK2B,
ACAP3, MICAL1, CACNG4, CD63, PLEKHM2, HS2ST1, ARFGEF2, LMAN1, PAQR4, GALNT14, WNT5B, DRD2, GAL3ST1, LAMTOR3, PI4K2B, TMEM151B, FLT3, VPS13D, HLA-DPA1, P2RX1, COMMD6, SPPL2A, GALNT7, GALNT15, CHST14,
ARFGEF1, ST8SIA2, MAN2A1, CTSC, UBIAD1, CFTR, SCARF1, MOSMO, WNT3, AP1S2, VTI1A, B3GAT1, WNT1, RAB40C, ABCA2, ATP2A1, CYTH1, CYTH2, WASL, GOLIM4, SNX17, SLC30A7, GALNT13, SNX16, DCSTAMP,
PAM, CHPF2, VPS45, B3GALT9, AP1G2, FTCD, ACAP2, CD58, BET1L, B3GNT8, PALS1, MBTPS2, TAB1, ST8SIA6, MGAT4B, MRC1, CREB3, ITGB1, SMO, COMMD3, WSCD1, PIKFYVE, ARF3, ASPH, ALDH3B1,
ITM2B, MGAT5B, IRAG1, IFT20, BBS9, WDR81, B4GALT4, GOLGA2, IL17RD, GGA3, EVC, ARHGAP1, CYTH4, RAB35, UBA1, LAMP1, COMMD9, GGA2, MIB2, SLN, RAB39A, BBS5, NCSTN, ECE2, B3GALT6,
SERPINA1, AXL, TTYH1, GALNT2, TVP23C, TMEM67, RAB11A, ABCA12, CHST2, A4GNT, COPB2, RAB11FIP3, ATP6V0D2, NOSTRIN, RAP1A, B3GALNT1, B4GALT6, VPS37C, PLN, ZDHHC13, CA4, TICAM2, MARCO, SLC33A1, PMEPA1,
AP2M1, CASD1, SLA2, SH3GL2, RER1, STAB1, QSOX1, ST3GAL2, PSEN2, UBB, STEAP3, SLC39A13, MGAT4C, NCF4, ATP2A3, MAP4K2, CD274, MAP3K7, PTPRN2, TBC1D20, DIPK2A, RAB3A, IRF7, WSCD2, PICK1,
ATP6V0E2, ANTXR2, PTAFR, ZDHHC9, WNT5A, LMAN2L, B3GNT3, LARGE1, TSG101, KDELR1, DOK3, ACBD3, TMEM108, TAPBP, PITPNB, SPRING1, ADCY3, AP1G1, TPST2, STX6, ST3GAL3, LYN, B3GAT3, GRM6, GPR157,
CSGALNACT2, COG1, PI4K2A, EXOC3, TYRP1, FPR1, EXTL2, VPS13B, GALNT11, CD163, HYAL2, STRIT1, HLA-A, C1GALT1, MOXD1, ST6GALNAC5, LILRB3, SLC36A4, ZDHHC3, F5, B3GNT6, DBH, NCKAP1L, CD59, COMMD4,
HS6ST2, CASQ2, BOK, ARHGAP10, WDR59, HBEGF, EGFR, ATP6V1D, PLD3, MVB12A, RAB30, GRIA1, ARFGAP1, RNF125, SNX1, POMGNT1, SYT4, CAMK2D, HUWE1, COPZ1, DNM2, VPS35L, PCSK4, WLS, OCA2,
TAP2, EVC2, TAB2, TRAPPC3L, CD44, SLC66A2, PTGES2, XYLT1, GRIA2, RAB43, AP2A2, B3GALNT2, SLC35B4, NOTCH4, CD55, PMEL, ARMH3, LMAN1L, ZDHHC17, DAG1, DMTN, GPR88, CASK, FKBP1A, FUT4,
SLC35B3, TF, SURF4, ZDHHC20, CHSY3, RAB1A, ZC3H12A, CREB3L3, VPS26B, ANPEP, ATP6V1A, CLCN3, TVP23B, KIF13A, SORT1, SEPTIN2, GPSM1, MCOLN1, ZDHHC11, HLA-DPB1, SIGLEC5, CLCN4, RAB26, AP1B1, CD14,
RAB9B, TYROBP, ST3GAL6, DNAJC13, VPS11, CAV1, AP2S1, TMEM175, UXS1, CD36, RAB2A, TFRC, INS, SLC35B2, ARF1, HS3ST5, MGAT2, COMMD1, SCAMP5, DLG4, FABP5, CDC42, PCSK5, AREG, MCFD2,
NOS1AP, ST3GAL4, MGAT3, SLC36A2, GOLGA7, AGPAT3, RAB5A, APPL1, TLR7, TTC8, ABCA13, GOLGA3, RAB36, WDR44, CHST3, IRAK1, PGAP2, SHANK3, IFT27, SLC35B1, PDGFD, RAC1, SLC35E4, VPS4A, CACNG3,
ARRB1, PDGFC, IRAK2, ST6GALNAC2, BET1, FRMPD3, RGP1, ITPR3, EBAG9, ZDHHC5, SCARB2, DYNC1LI1, PYCARD, COG2, MAPK8IP3, SLC11A2, CSF3R, SLC35D2, RAB23, NOTCH3, MERTK, AP1S3, PAQR3, C1GALT1C1, PLEKHA3,
XYLT2, RHOF, PKD1L1, VPS25, RNF175, TAB3, PI4KB, GCNT4, CNIH3, ABCA6, SLC26A9, COPG2, C5AR1, NDST1, SGMS1, RHOBTB1, CHST7, UNC50, CNIH1, RAB31, MAN1A2, B4GALT3, ABHD17A, CRACR2A, IGF2R,
TRDN, MAN1A1, ATP6AP1, LDLRAD4, NOTCH1, SSTR3, GLIPR2, HLA-DRB1, CNGA4, RAB18, LYSMD3, GCNT3, COG3, CHERP, UBAP1, BBS4, STEAP4, RILP, GOSR1, APH1B, FUT2, TLR4, ST6GALNAC6, SPPL3, RHBDF1,
CLCN5, WNT7A, GRIA4, VPS35, FCGR3B, RET, ST6GALNAC1, EXT2, COMMD2, SPPL2B, SCARB1, CUX1, TMEM87A, IQGAP1, GALNT1, HLA-DQA1, SNX3, BSG, RHOBTB2, MFSD8, NTRK1, MALL, ULK1, PTCH1, RYR2,
CAMK2G, HHIP, RAB4B, EMC6, AP1S1, GGA1, GRINA, CTSZ, LAMP5, B2M, WHAMM, CLCN6
